# striatum development

Organism: Homo sapiens
Source: Harmonizome dataset GO Biological Process Annotations
Set type: biological process
Association: gene-biological process associations from curated gene annotations
Measurement: association by literature curation

The progression of the striatum over time from its initial formation until its mature state. The striatum is a region of the forebrain consisting of the caudate nucleus, putamen and fundus striati. (Gene Ontology, GO_0021756)

Genes (11):
DRD2, MKKS, OGDH, CNTNAP2, BBS4, HTT, RARB, DRD1, SLITRK5, BBS2, HPRT1

Link: http://amigo.geneontology.org/amigo/term/GO:0021756
